Organism: Bos taurus
Source: Gene Ontology annotations
Aspect: biological process
Evidence codes: IEA electronic annotation

Genes annotated directly (1):
- RELA (RELA proto-oncogene, NF-kB subunit): involved in, IEA

GO term: cellular response to nicotine
Any process that results in a change in state or activity of a cell (in terms of movement, secretion, enzyme production, gene expression, etc.) as a result of a nicotine stimulus.
Identifier: GO:0071316
Parent terms: is a response to nicotine; is a cellular response to chemical stimulus
